dolichyl-phosphate-mannose-protein mannosyltransferase Pmt5p-Pmt2p dimer complex
Saccharomyces cerevisiae S288C, Gene Ontology annotations

A protein dimer complex that possesses dolichyl-phosphate-mannose-protein mannosyltransferase activity and, in S. cerevisiae, is composed of Pmt5p-Pmt2p.

Identifier: GO:0097584
Parent terms: is a dolichyl-phosphate-mannose-protein mannosyltransferase complex
Aspect: cellular component
Evidence codes: IDA direct assay; IPI physical interaction

Genes annotated directly (2):
- PMT5 (putative dolichyl-phosphate-mannose-protein mannosyltransferase PMT5): part of, IDA PMID:12551906; IPI PMID:12551906
- PMT2 (dolichyl-phosphate-mannose-protein mannosyltransferase PMT2): part of, IDA PMID:12551906; IPI PMID:12551906
